# dolichyl pyrophosphate Glc1Man9GlcNAc2 alpha-1,3-glucosyltransferase activity

Organism: Sus scrofa
Source: Gene Ontology annotations
Aspect: molecular function
Evidence codes: IBA biological aspect of ancestor; IEA electronic annotation

Catalysis of the addition of the second glucose residue to the lipid-linked oligosaccharide precursor for N-linked glycosylation; the transfer of glucose from dolichyl phosphate glucose (Dol-P-Glc) on to the lipid-linked oligosaccharide Glc(1)Man(9)GlcNAc(2)-PP-Dol.

Genes annotated directly (1):
- ALG8 (ALG8 alpha-1,3-glucosyltransferase): enables, IBA; IEA

Identifier: GO:0042283
Synonyms: dolichyl-P-Glc:Glc1Man9GlcNAc2-PP-dolichyl glucosyltransferase activity
Parent terms: is a dolichyl-phosphate-glucose-glycolipid alpha-glucosyltransferase activity
